proteinuria
Saccharomyces cerevisiae S288C, Alliance of Genome Resources disease annotations

A kidney disease that is characterized by the presence of excess proteins in the urine.

Identifier: DOID:576
Synonyms: proteinurias
Parent terms: is a kidney disease; is a Urination Disorders; is a Urological Manifestations
Child terms with annotated genes: nephrosis (44); hemoglobinuria (2)
Evidence codes: IEA electronic annotation; IMP mutant phenotype; ISS sequence or structural similarity

Associated genes (17):
- CSC1 (Csc1p): marker via orthology, IEA based on Tmem63c (Rno)
- ECM38 (gamma-glutamyltransferase): marker via orthology, IEA based on GGT1 (Hsa)
- GCY1 (glycerol 2-dehydrogenase (NADP(+)) GCY1): implicated via orthology, IEA based on AKR1B1 (Hsa)
- HOS4 (Hos4p): implicated via orthology, IEA based on Anks6 (Rno)
- KAE1 (tRNA N6-adenosine threonylcarbamoyltransferase): implicated, IMP PMID:28272532; ISS based on OSGEP (Hsa) PMID:28272532
- MET12 (methylenetetrahydrofolate reductase (NAD(P)H) MET12): implicated via orthology, IEA based on MTHFR (Hsa)
- MET13 (methylenetetrahydrofolate reductase (NAD(P)H) MET13): implicated via orthology, IEA based on MTHFR (Hsa)
- MYO1 (myosin 1): implicated via orthology, IEA based on MYH9 (Hsa)
- PEP1 (type I sorting receptor): implicated via orthology, IEA based on Sorcs1 (Rno)
- SMD1 (mRNA splicing protein SMD1): implicated via orthology, IEA based on SNRPD1 (Hsa), Snrpd1 (Rno)
- VTH1 (signal sequence-binding protein): implicated via orthology, IEA based on Sorcs1 (Rno)
- VTH2 (signal sequence-binding protein): implicated via orthology, IEA based on Sorcs1 (Rno)
- YCR099C (uncharacterized protein): implicated via orthology, IEA based on Sorcs1 (Rno)
- YHR022C (uncharacterized protein): implicated via orthology, IEA based on Rab38 (Rno)
- YJR096W (aldo-keto reductase superfamily protein): implicated via orthology, IEA based on AKR1B1 (Hsa)
- YNR065C (uncharacterized protein): implicated via orthology, IEA based on Sorcs1 (Rno)
- YPR1 (trifunctional aldehyde reductase/carbonyl reductase (NADPH)/glucose 1-dehydrogenase (NADP(+)) YPR1): implicated via orthology, IEA based on AKR1B1 (Hsa)

Further genes annotated to more specific terms (45):
- ARE1 (sterol acyltransferase)
- ARE2 (sterol acyltransferase)
- ARP2 (actin-related protein 2)
- BNI1 (formin BNI1)
- BUD32 (serine/threonine protein kinase BUD32)
- CGI121 (Cgi121p)
- CLA4 (serine/threonine protein kinase CLA4)
- COF1 (cofilin)
- COQ2 (4-hydroxybenzoate octaprenyltransferase)
- COQ6 (putative N,N-dimethylaniline monooxygenase COQ6)
- COQ8 (protein kinase COQ8)
- CTA1 (catalase A)
- CTT1 (catalase T)
- DPL1 (sphinganine-1-phosphate aldolase DPL1)
- ECM14 (putative metallocarboxypeptidase)
- ERG10 (acetyl-CoA C-acetyltransferase)
- ERS1 (cystinosin-like protein ERS1)
- GAT1 (Gat1p)
- GCN5 (histone acetyltransferase GCN5)
- GPI16 (GPI-anchor transamidase subunit GPI16)
- GPX1 (glutathione peroxidase GPX1)
- GPX2 (glutathione peroxidase GPX2)
- GZF3 (Gzf3p)
- HMS1 (Hms1p)
- HYR1 (peroxiredoxin HYR1)
- MDR1 (GTPase-activating protein MDR1)
- NIC96 (linker nucleoporin NIC96)
- NUP120 (Nup120p)
- NUP133 (Nup133p)
- NUP192 (Nup192p)
- NUP84 (Nup84p)
- NUP85 (Nup85p)
- PAN1 (actin cytoskeleton-regulatory complex protein PAN1)
- PCC1 (chromatin DNA-binding EKC/KEOPS complex subunit PCC1)
- PEP4 (proteinase A)
- PTP3 (tyrosine protein phosphatase PTP3)
- RDI1 (Rdi1p)
- SKM1 (putative serine/threonine protein kinase SKM1)
- SOD2 (superoxide dismutase SOD2)
- SPT14 (phosphatidylinositol N-acetylglucosaminyltransferase SPT14)
- STE20 (mitogen-activated protein kinase kinase kinase kinase STE20)
- SUA5 (threonylcarbamoyladenylate synthase)
- SYM1 (ethanol metabolism protein)
- TRM82 (Trm82p)
- TYE7 (Tye7p)
